Relations of Homo sapiens SGIP1 in MSigDB transcription factor motif sets, through Pathway Commons

SGIP1 has its expression controlled by ATF2; ATF3; BACH2; CBFA2T2; CBFA2T3; CEBPA; CEBPD; CREB1; DDIT3; E4F1; ESRRA; FOXO4; GATA1; GATA3; GATA6; HNF1A; HOXA9; JUN; LEF1; LMO2; MEIS1; MYOD1; MYOG; NFE2L1; ONECUT1.
SGIP1 has its expression controlled by PDX1; REPIN1; RUNX1; SP1; SRY; STAT5A; TCF3; TEAD1; TFAP4; UBP1; ZNF384.